Organism: Homo sapiens
Source: Enrichr library DSigDB
Set type: genes related to a drug: targets, kinase assay hits, perturbation signatures and literature links
Resource: http://tanlab.ucdenver.edu/DSigDB/DSigDBv1.0/

Genes (19):
ABCC2 ABCC4 ESR1 AR SLC5A6 SLC22A12 REN PANX1 CYP2C8 SLC5A8 SLC22A11 ABCC6 ABCC1 SLC22A6 ABCC3 CYP3A4 SLC22A9 ABCA8 SLC22A8

Gene set: probenecid CTD 00006615
